# costochondral joint sclerosis

Organism: Homo sapiens
Source: Harmonizome dataset GWASdb SNP-Phenotype Associations
Set type: phenotype
Association: gene-phenotype associations by manual GWAS curation
Measurement: genetic association by data aggregation from genome-wide association and other genetic association studies

Abnormal increase in density of the tissue at the costochondral junctions. (Human Phenotype Ontology, HP_0006623)

Genes (365):
HLA-DRA, IL23R, STAT4, TSBP1, LPP, ATG16L1, NOTCH4, TNXB, BLTP1, OTUD3, ATXN2, ITGAM, HLA-DPA1, ERBB3, BAG6, TAP2, MCCD1, CARINH, HLA-F-AS1, EHMT2, CLEC16A, HLA-DMB, C2, NAA25, CD58,
NKX2-3, ETS1, CTSH, HLA-DQA2, HLA-DQB2, HLA-DRB4, IL13, EVI5, TAGAP, ZGPAT, CFB, TRAF1, TNFRSF1A, TNFSF14, AHI1, TNPO3, LACC1, BTNL2, PUS10, TNIP1, HLA-DQA1, TNFAIP3, GSDMB, CEP43, MST1,
MMEL1, BACH2, GLIS3, ANKRD55, CD86, SIRPG, IL2RA, HLA-DMA, CCR6, CD69, IFIH1, PRKD2, CYP24A1, METTL1, CDSN, PSORS1C1, POU5F1, CTLA4, CBLB, STAT3, SP140, PTPN2, TNFSF15, TCF19, SLC30A7,
KIF1B, BANK1, RNF5, BRD2, NCOA5, SPRED2, PPT2, CDKAL1, ZMIZ1, STAT2, LOC100506459, ITLN1, JAZF1, INAVA, ATXN2L, AGAP2, HORMAD2, SBNO2, DHX16, ICOSLG, AGER, TIMMDC1, MALT1, CD247, CD6,
IGF2, PHRF1, DKKL1, MAPK1, ZNF767P, SKAP2, ICOS, RNASEL, HLA-DPB1, PXK, PLEK, PVT1, ARHGAP31, CD40, CLECL1, CD226, SPATA2, MPV17L2, MERTK, C6orf15, ADAD1, SLC15A2, UBASH3A, BATF, CIMAP1B,
IL7R, CTNNA3, MLANA, ZFP90, LOC100506047, SLC44A4, IL17REL, MACIR, FAM107A, HLA-F, RPS6KB1, KCNMA1, ZBTB46, MANBA, SOX5, PRRC2A, HSPA1L, WHR1, MGAT5, EPS15L1, SKIC2, HCG22, HACE1, PRKRA, SPEF2,
LOC100294145, NELFE, SAE1, AK5, SUMF1, MSH5, MPHOSPH9, MYNN, SNHG28, TMEM39A, CLSTN2, SYK, GRB10, ARHGEF10, GPC5, PVR, ZNF433, KIF21B, VAV2, TRIM31, KANK1, MUCL3, LINC01551, ASAP1, PDZRN4,
CSMD1, LEKR1, NDFIP1, DNAJB11, RAPGEF5, RPL5, RREB1, RELN, FCRL3, NRXN1, MOG, C1GALT1, ALPK2, TRIM2, EGFL6, CHST12, PLCL2, NLRP11, CARMIL1, SLC24A3, TIAM1, TOGARAM2, TLL1, PCSK5, YWHAG,
MET, AXDND1, OPCML, TG, KPNB1, IL12A, LOC100506023, NCKAP5, GPR75-ASB3, SAMD12, VTI1A, POPDC3, POU2F3, FHIT, DDX39B, IMMP2L, HSDL1, ETV6, CDH18, PCDH7, DYSF, DIPK1A, ELMO1, ERBB4, PHACTR2,
HS6ST3, TRIM10, HDAC9, SDCBP2, NXN, TBC1D4, CLDN14, RNF213, PARD3B, TNKS, SMAD3, EFNA5, APBB1IP, MCTP2, CNDP2, GRM7, DGKQ, DPPA2, PKIA, HEMK1, RBMS3, CCHCR1, MAML3, GATC, CYFIP1,
NKAIN2, ALDH1A2, EVA1A, HSD17B2, CD300A, ZNF423, NSD1, CASK, COL27A1, SLIT3, NPHS2, DENND1A, ERG, TGFBR3, LRRC4C, PSORS1C2, ANKRD26P3, GRIK1, NRG1, GALNT17, CTNND2, STX8, E2F5, MAGEB10, TNP2,
RBFOX1, TRAPPC9, ST6GALNAC3, LOC388210, CACNA2D1, CPVL, MUC22, PTCHD1-AS, CPE, KSR2, ARHGEF12, CADM2, MUC21, SYN3, ZBTB20, CRACD, CPNE4, AACS, RIN2, BABAM2, ARHGEF3, TRIM26, ASB3, APOM, DNAAF4,
A2ML1, PLXNA2, CNTN6, ROBO2, OSBP2, NCF4, IL6, EPHA6, SFSWAP, LOC158435, RPS6KA1, ARHGAP17, PPP3CA, ZFP69, IL7, RAB3B, HNRNPLL, RRP1B, ALK, ARMC9, GFI1, AGBL1, KDM4C, TSPAN16, IRAK2,
GRIK4, GIMAP1-GIMAP5, DSCAML1, NOL10, TENM4, CENPM, AGPAT1, CHODL, RSPO2, NPAS3, C1QB, SUSD3, DOCK2, SORBS2, CADPS2, FBXO32, USP8, HPGDS, DNM3, LRRK1, UNC5B, PTGER3, CTNNA2, ICAM3, PDZD2,
CDH11, TTYH2, IL12RB2, HAPLN1, COL25A1, PAK5, TAFA1, MXD1, HDGFL3, DIAPH1, CYB5B, LOC440600, KLRB1, DSCAM, STK39

Link: http://jjwanglab.org/gwasdb/gwasdb2/gwasdb2/go_trait/HP:0006623
